RNA Polymerase I Promoter Opening
Homo sapiens, miEAA, miRPathDB Reactome mature

microRNAs (40):
- hsa-miR-5004-3p
- hsa-miR-320b
- hsa-miR-6802-5p
- hsa-miR-6748-5p
- hsa-miR-6745
- hsa-miR-4758-5p
- hsa-miR-331-5p
- hsa-miR-4483
- hsa-miR-100-5p
- hsa-miR-3940-5p
- hsa-miR-760
- hsa-miR-1293
- hsa-miR-1287-5p
- hsa-miR-629-5p
- hsa-miR-92b-5p
- hsa-miR-6756-5p
- hsa-miR-6759-5p
- hsa-miR-652-3p
- hsa-miR-6822-3p
- hsa-miR-3935
- hsa-miR-615-3p
- hsa-miR-6793-5p
- hsa-miR-4507
- hsa-miR-8057
- hsa-miR-4678
- hsa-miR-146a-3p
- hsa-miR-1238-5p
- hsa-miR-363-5p
- hsa-miR-1276
- hsa-miR-6839-3p
- hsa-miR-98-5p
- hsa-miR-296-3p
- hsa-miR-31-5p
- hsa-miR-34a-5p
- hsa-miR-4481
- hsa-miR-6766-5p
- hsa-miR-4766-5p
- hsa-miR-4745-5p
- hsa-miR-138-5p
- hsa-miR-5693
